Organism: Rattus norvegicus
Source: miRDB v6.0
Method: targets predicted by MirTarget, scored from 50 to 100; a score above 80 is most likely real

Predicted targets, score 80 to 90 (71):
Ambra1, Ankfy1, Ankrd12, Arf4, Arl8b, Ca7, Cat, Cby2, Cggbp1, Cldn6, Clspn, Ddit4, Eif4e, Eya4, Ezh1, Fam131b, Fignl1, Ggt7, Ghitm, Hebp2, Hs3st5, Hyal4, Kcnj1, Kif16b, Klf4,
Mafk, Mapk4, Med19, Megf9, Mknk1, Mlh3, Mplkip, Nipal4, Nlrp1a, Nr1h2, Ogt, Osbpl11, Pgam5, Pgc, Pik3cd, Pld1, Ppdpf, Prkcb, Psme3, Ptgfrn, Rab5if, Rela, Rfx2, Rp2, Rras2,
Saxo6, Serf2, Slc25a16, Slc25a25, Slc38a2, Slc39a1, Smim12, Sox13, Spopfm2l2, Srp54a, Stap2, Synj2bp, Tardbp, Tdp1, Tmco4, Tmem120b, Tsc22d3, Ube2d3, Vdac1, Xcr1, Zc4h2

Predicted targets, score 90 to 100 (35):
Arid4a, Atg4a, Atp2b2, Bcorl1, Bloc1s4, Ckap4, Cnppd1, Col26a1, Crebrf, Cyth3, Hcst, Kif13a, Ltn1, Pdk3, Pfn2, Pole4, Ppil4, Raf1, Rb1, Rnf141, Rsbn1, Shank2, Ska1, Slc4a1, Snca,
Sp1, Srf, Strn3, Tmed9, Tmem230, Trim16, Ublcp1, Vps26a, Wdr47, Zfp287

Transcript models since retired from RefSeq, score 80 or more (1):
- NM_001195616

microRNA: rno-miR-7a-5p
